Organism: Danio rerio
Source: FishEnrichr library KEGG 2019
Set type: genes taking part in a curated pathway

Genes (15):
acp1, alpl, ak4, alpi.1, ak2, alp3, ak8, ak1, thtpa, nfs1, ak7b, ntpcr, ak5, tpk1, alpi.2

Gene set: Thiamine metabolism
